# UTP metabolic process

Organism: Macaca mulatta
Source: Gene Ontology annotations
Aspect: biological process
Evidence codes: IEA electronic annotation

The chemical reactions and pathways involving UTP, uridine (5'-)triphosphate.

Genes annotated directly (1):
- AK3 (adenylate kinase 3): involved in, IEA

Further genes annotated to more specific terms (10):
DECR2, NME6, NME5, ENTPD7, NME9, NME1, NME2, NME3, NME7, NME4

Identifier: GO:0046051
Synonyms: UTP metabolism
Parent terms: is a nucleoside triphosphate metabolic process; is a pyrimidine ribonucleoside triphosphate metabolic process; is a pyrimidine ribonucleotide metabolic process
Child terms with annotated genes: UTP biosynthetic process (9); UTP catabolic process (1)
